Organism: Homo sapiens
Source: Enrichr library HuBMAP ASCTplusB augmented 2022
Set type: marker genes of a cell type
Resource: https://hubmapconsortium.github.io/ccf-asct-reporter/

Genes (101):
- SNX30 (sorting nexin family member 30)
- BCL2L2 (BCL2 like 2)
- CASS4 (Cas scaffold protein family member 4)
- PEA15 (proliferation and apoptosis adaptor protein 15)
- IGSF6 (immunoglobulin superfamily member 6)
- SMCO4 (single-pass membrane protein with coiled-coil domains 4)
- FGD6 (FYVE, RhoGEF and PH domain containing 6)
- ANXA5 (annexin A5)
- MYL12A (myosin light chain 12A)
- BHLHE40 (basic helix-loop-helix family member e40)
- GIMAP4 (GTPase, IMAP family member 4)
- CDC42 (cell division cycle 42)
- TNFSF10 (TNF superfamily member 10)
- OSTF1 (osteoclast stimulating factor 1)
- SNTB1 (syntrophin beta 1)
- FNIP2 (folliculin interacting protein 2)
- SPECC1 (sperm antigen with calponin homology and coiled-coil domains 1)
- LCP1 (lymphocyte cytosolic protein 1)
- IFITM3 (interferon induced transmembrane protein 3)
- CDCP1 (CUB domain containing protein 1)
- TYMP (thymidine phosphorylase)
- BLVRA (biliverdin reductase A)
- APOBR (apolipoprotein B receptor)
- MINDY1 (MINDY lysine 48 deubiquitinase 1)
- TTC8 (tetratricopeptide repeat domain 8)
- NR1H3 (nuclear receptor subfamily 1 group H member 3)
- S100A11 (S100 calcium binding protein A11)
- ACTB (actin beta)
- LGALS3 (galectin 3)
- FNDC3B (fibronectin type III domain containing 3B)
- UEVLD (UEV and lactate/malate dehyrogenase domains)
- SAMHD1 (SAM and HD domain containing deoxynucleoside triphosphate triphosphohydrolase 1)
- NAGA (alpha-N-acetylgalactosaminidase)
- TIMP1 (TIMP metallopeptidase inhibitor 1)
- PTPRE (protein tyrosine phosphatase receptor type E)
- SLC37A2 (solute carrier family 37 member 2)
- LPIN3 (lipin 3)
- CLEC12A (C-type lectin domain family 12 member A)
- CARD9 (caspase recruitment domain family member 9)
- TPP1 (tripeptidyl peptidase 1)
- SLFN12 (schlafen family member 12)
- CFP (complement factor properdin)
- CTNND1 (catenin delta 1)
- ARRB2 (arrestin beta 2)
- NUDT16 (nudix hydrolase 16)
- DOCK5 (dedicator of cytokinesis 5)
- ITGAM (integrin subunit alpha M)
- NPTN (neuroplastin)
- NCF2 (neutrophil cytosolic factor 2)
- SAMD9L (sterile alpha motif domain containing 9 like)
- THEMIS2 (thymocyte selection associated family member 2)
- CD33 (CD33 molecule)
- CARD6 (caspase recruitment domain family member 6)
- FCER1G (Fc epsilon receptor Ig)
- FGL2 (fibrinogen like 2)
- TLR2 (toll like receptor 2)
- CTSH (cathepsin H)
- OAS1 (2'-5'-oligoadenylate synthetase 1)
- NBPF19 (NBPF member 19)
- GIMAP8 (GTPase, IMAP family member 8)
- ITGAX (integrin subunit alpha X)
- DPYSL2 (dihydropyrimidinase like 2)
- SRGAP2B (SLIT-ROBO Rho GTPase activating protein 2B)
- SHROOM1 (shroom family member 1)
- CSAD (cysteine sulfinic acid decarboxylase)
- CTTNBP2NL (CTTNBP2 N-terminal like)
- BROX (BRO1 domain and CAAX motif containing)
- PLAUR (plasminogen activator, urokinase receptor)
- PVR (PVR cell adhesion molecule)
- NAGK (N-acetylglucosamine kinase)
- HAVCR2 (hepatitis A virus cellular receptor 2)
- PTPN12 (protein tyrosine phosphatase non-receptor type 12)
- HCLS1 (hematopoietic cell-specific Lyn substrate 1)
- SRGAP2 (SLIT-ROBO Rho GTPase activating protein 2)
- EPS8 (EGFR pathway substrate 8, signaling adaptor)
- NOD2 (nucleotide binding oligomerization domain containing 2)
- PLD1 (phospholipase D1)
- RASSF4 (Ras association domain family member 4)
- PIP4K2A (phosphatidylinositol-5-phosphate 4-kinase type 2 alpha)
- RP11-686D22.7
- IER3 (immediate early response 3)
- CIDEB (cell death inducing DFFA like effector b)
- INPP1 (inositol polyphosphate-1-phosphatase)
- GOLIM4 (golgi integral membrane protein 4)
- CCR1 (C-C motif chemokine receptor 1)
- LST1 (leukocyte specific transcript 1)
- LYN (LYN proto-oncogene, Src family tyrosine kinase)
- CARD16 (caspase recruitment domain family member 16)
- PSTPIP2 (proline-serine-threonine phosphatase interacting protein 2)
- TK2 (thymidine kinase 2)
- PLBD2 (phospholipase B domain containing 2)
- STK17B (serine/threonine kinase 17b)
- NAMPT (nicotinamide phosphoribosyltransferase)
- HSD3B7 (hydroxy-delta-5-steroid dehydrogenase, 3 beta- and steroid delta-isomerase 7)
- IFI30 (IFI30 lysosomal thiol reductase)
- PLOD1 (procollagen-lysine,2-oxoglutarate 5-dioxygenase 1)
- MAP3K8 (mitogen-activated protein kinase kinase kinase 8)
- TNFAIP2 (TNF alpha induced protein 2)
- CRYBG3 (crystallin beta-gamma domain containing 3)
- CST3 (cystatin C)
- RHOC (ras homolog family member C)

Gene set: Dendritic Cell, human - Spleen
